Organism: Homo sapiens
Source: MSigDB 2026.2.Hs, GO biological process

Members (5):
APP, GAP43, ROBO1, ROBO2, ROBO3

Gene list: GOBP_AXON_CHOICE_POINT_RECOGNITION
axon choice point recognition
Exact source: GO:0016198
